Set: TG(16:0/22:5(7Z,10Z,13Z,16Z,19Z)/18:3(9Z,12Z,15Z))
Species: Homo sapiens
Database: Harmonizome dataset HMDB Metabolites of Enzymes
Link: http://www.hmdb.ca/metabolites/HMDB44606
Set type: metabolite
Association: protein-metabolite associations by manual literature curation
Measurement: association by literature curation

Genes (34):
APOA1, APOA4, APOA5, APOB, APOC3, APOE, CD36, CEL, CES1, CETP, CPT1A, CPT1B, CPT2, DGAT1, DGAT2, LIPA, LIPC, LIPE, LIPF, LIPG, LPL, MGLL, MOGAT1, MOGAT2, MOGAT3,
MTTP, P4HB, PLB1, PNLIP, PNLIPRP1, PNLIPRP2, PNPLA3, PNPLA4, SLC27A1
